# DNA topoisomerase binding (GO:0044547)

Organism: Homo sapiens
Source: miEAA, GO Annotations indirect mature

microRNAs (148):
- hsa-let-7a-2-3p
- hsa-let-7c-3p
- hsa-let-7g-3p
- hsa-miR-103a-3p
- hsa-miR-105-5p
- hsa-miR-106b-5p
- hsa-miR-107
- hsa-miR-10a-5p
- hsa-miR-10b-5p
- hsa-miR-1227-3p
- hsa-miR-1255b-2-3p
- hsa-miR-128-3p
- hsa-miR-1305
- hsa-miR-135b-3p
- hsa-miR-149-5p
- hsa-miR-155-5p
- hsa-miR-15a-5p
- hsa-miR-15b-5p
- hsa-miR-16-5p
- hsa-miR-17-5p
- hsa-miR-183-3p
- hsa-miR-193b-3p
- hsa-miR-195-5p
- hsa-miR-197-3p
- hsa-miR-203a-3p
- hsa-miR-20a-5p
- hsa-miR-20b-5p
- hsa-miR-21-5p
- hsa-miR-2114-3p
- hsa-miR-216a-3p
- hsa-miR-221-3p
- hsa-miR-224-3p
- hsa-miR-25-5p
- hsa-miR-27a-3p
- hsa-miR-27b-3p
- hsa-miR-30a-5p
- hsa-miR-3129-3p
- hsa-miR-3148
- hsa-miR-3153
- hsa-miR-3157-3p
- hsa-miR-335-3p
- hsa-miR-338-5p
- hsa-miR-33a-3p
- hsa-miR-34b-3p
- hsa-miR-34c-3p
- hsa-miR-363-5p
- hsa-miR-3667-3p
- hsa-miR-3671
- hsa-miR-3674
- hsa-miR-3681-3p
- hsa-miR-3688-3p
- hsa-miR-3689d
- hsa-miR-377-3p
- hsa-miR-377-5p
- hsa-miR-3941
- hsa-miR-423-3p
- hsa-miR-424-5p
- hsa-miR-4252
- hsa-miR-4424
- hsa-miR-4436b-3p
- hsa-miR-4452
- hsa-miR-4496
- hsa-miR-4537
- hsa-miR-455-3p
- hsa-miR-4632-5p
- hsa-miR-4651
- hsa-miR-4653-3p
- hsa-miR-466
- hsa-miR-4668-3p
- hsa-miR-4672
- hsa-miR-4685-5p
- hsa-miR-4694-3p
- hsa-miR-4709-3p
- hsa-miR-4724-5p
- hsa-miR-4731-3p
- hsa-miR-4762-5p
- hsa-miR-4780
- hsa-miR-4801
- hsa-miR-4802-3p
- hsa-miR-4802-5p
- hsa-miR-493-5p
- hsa-miR-494-3p
- hsa-miR-497-5p
- hsa-miR-500a-5p
- hsa-miR-505-3p
- hsa-miR-508-3p
- hsa-miR-508-5p
- hsa-miR-5186
- hsa-miR-5187-5p
- hsa-miR-519d-3p
- hsa-miR-522-3p
- hsa-miR-548aa
- hsa-miR-548ap-3p
- hsa-miR-548c-3p
- hsa-miR-548t-3p
- hsa-miR-550b-2-5p
- hsa-miR-552-5p
- hsa-miR-5583-5p
- hsa-miR-5584-5p
- hsa-miR-5681b
- hsa-miR-5692b
- hsa-miR-5692c
- hsa-miR-598-3p
- hsa-miR-607
- hsa-miR-608
- hsa-miR-6086
- hsa-miR-6124
- hsa-miR-615-3p
- hsa-miR-622
- hsa-miR-6499-3p
- hsa-miR-6514-5p
- hsa-miR-6516-5p
- hsa-miR-658
- hsa-miR-6715a-3p
- hsa-miR-6728-5p
- hsa-miR-6733-5p
- hsa-miR-6734-3p
- hsa-miR-6735-5p
- hsa-miR-6739-5p
- hsa-miR-6745
- hsa-miR-6753-5p
- hsa-miR-6776-3p
- hsa-miR-6782-5p
- hsa-miR-6792-5p
- hsa-miR-6823-3p
- hsa-miR-6837-5p
- hsa-miR-6838-5p
- hsa-miR-6851-5p
- hsa-miR-6879-5p
- hsa-miR-6880-5p
- hsa-miR-6886-3p
- hsa-miR-7-5p
- hsa-miR-708-3p
- hsa-miR-7113-5p
- hsa-miR-744-5p
- hsa-miR-766-3p
- hsa-miR-7843-5p
- hsa-miR-7847-3p
- hsa-miR-7853-5p
- hsa-miR-8065
- hsa-miR-874-3p
- hsa-miR-877-3p
- hsa-miR-9-5p
- hsa-miR-92a-3p
- hsa-miR-92b-3p
- hsa-miR-93-5p
- hsa-miR-938
- hsa-miR-942-3p
